Regulon: NAC076 binding targets
Species: Arabidopsis thaliana
Database: Plant Cistrome DAP-seq (O'Malley et al. 2016)
Family: NAC
Product: NAC domain containing protein 76
GEO sample: GSM1925602
Assay: DAP-seq on PCR-amplified, unmethylated leaf genomic DNA
Peaks: 4829
Target rule: peak summit from 1,000 bp upstream to 200 bp downstream of the gene start

Genes with a peak near their start (1274):
A/N-InvB, A/N-InvD, AAE15, ABAP1, ABCA3, ABCA7, ABCB3, ABCC10, ABCC7, ABCF2, ABCG35, ABCI21, ABIL1, ACP1, ACR8, AFB3, AFO, AGF2, AGL8, AGL83, AGL87, AHL22, AIG1, AIRP1, ALDH3H1,
ALMT1, ANAC087, ANNAT4, AOX1A, AOX2, AP1, APK2A, APX3, ARI12, ARI16, ASP4, ASPG1, AT1G01305, AT1G01400, AT1G01450, AT1G01630, AT1G02110, AT1G02670, AT1G02813, AT1G03070, AT1G03320, AT1G03502, AT1G03506, AT1G03670, AT1G03830,
AT1G03990, AT1G04780, AT1G04790, AT1G04990, AT1G05510, AT1G05990, AT1G06135, AT1G06270, AT1G06630, AT1G06645, AT1G06650, AT1G07190, AT1G07440, AT1G07500, AT1G08040, AT1G08125, AT1G08315, AT1G09010, AT1G09026, AT1G09245, AT1G09575, AT1G09650, AT1G10090, AT1G10310, AT1G10340,
AT1G10980, AT1G11730, AT1G11930, AT1G12660, AT1G12850, AT1G12855, AT1G12938, AT1G13200, AT1G13380, AT1G13640, AT1G14260, AT1G15405, AT1G15410, AT1G16040, AT1G16225, AT1G16510, AT1G16770, AT1G16905, AT1G17570, AT1G17744, AT1G17790, AT1G19115, AT1G20040, AT1G20100, AT1G20110,
AT1G20520, AT1G20795, AT1G21340, AT1G21420, AT1G21530, AT1G21540, AT1G22660, AT1G22800, AT1G23050, AT1G23140, AT1G23300, AT1G23340, AT1G23500, AT1G23510, AT1G23560, AT1G23580, AT1G24530, AT1G24620, AT1G26180, AT1G26390, AT1G26650, AT1G26916, AT1G27050, AT1G27350, AT1G27550,
AT1G27750, AT1G28640, AT1G29025, AT1G29640, AT1G29720, AT1G29740, AT1G30830, AT1G30910, AT1G31270, AT1G31550, AT1G31720, AT1G31790, AT1G32010, AT1G32250, AT1G32470, AT1G33475, AT1G33670, AT1G33840, AT1G33925, AT1G33930, AT1G34110, AT1G34575, AT1G34770, AT1G36060, AT1G36070,
AT1G43630, AT1G45688, AT1G47530, AT1G47885, AT1G47980, AT1G48070, AT1G48080, AT1G48400, AT1G48510, AT1G48960, AT1G49110, AT1G49280, AT1G49290, AT1G49520, AT1G49560, AT1G50020, AT1G50070, AT1G50100, AT1G50470, AT1G50510, AT1G50890, AT1G51290, AT1G51810, AT1G52060, AT1G52100,
AT1G52630, AT1G53023, AT1G53550, AT1G53815, AT1G53820, AT1G54220, AT1G54575, AT1G55340, AT1G56045, AT1G56150, AT1G56320, AT1G56400, AT1G57565, AT1G58037, AT1G59453, AT1G59690, AT1G60110, AT1G60505, AT1G61090, AT1G61470, AT1G61610, AT1G62080, AT1G62490, AT1G62500, AT1G62520,
AT1G62950, AT1G63410, AT1G63530, AT1G63535, AT1G64620, AT1G64628, AT1G64800, AT1G65342, AT1G65560, AT1G66130, AT1G66660, AT1G67000, AT1G67020, AT1G67410, AT1G67700, AT1G67820, AT1G67855, AT1G68140, AT1G68180, AT1G68390, AT1G68400, AT1G69572, AT1G69760, AT1G69790, AT1G71200,
AT1G71940, AT1G72500, AT1G72790, AT1G73340, AT1G74610, AT1G74620, AT1G75090, AT1G75170, AT1G75530, AT1G75730, AT1G75740, AT1G75860, AT1G75870, AT1G76210, AT1G76360, AT1G76480, AT1G76600, AT1G76700, AT1G76770, AT1G77260, AT1G77270, AT1G77765, AT1G78030, AT1G78040, AT1G78172,
AT1G79190, AT1G79480, AT1G80150, AT1G80230, AT1G80620, AT1G80630, AT1G80640, AT1G80970, AT2G01010, AT2G01020, AT2G01021, AT2G01023, AT2G01370, AT2G01422, AT2G02148, AT2G02410, AT2G02550, AT2G02840, AT2G03740, AT2G03931, AT2G04845, AT2G04850, AT2G05360, AT2G07687, AT2G08986,
AT2G10560, AT2G10965, AT2G11010, AT2G14870, AT2G14878, AT2G15130, AT2G15300, AT2G15325, AT2G15640, AT2G15880, AT2G15910, AT2G16450, AT2G16586, AT2G16594, AT2G16595, AT2G17442, AT2G17710, AT2G18193, AT2G18330, AT2G18570, AT2G18720, AT2G18721, AT2G18860, AT2G19210, AT2G20030,
AT2G20480, AT2G20500, AT2G20920, AT2G20921, AT2G21220, AT2G21480, AT2G21920, AT2G21980, AT2G22320, AT2G22650, AT2G22660, AT2G23060, AT2G25130, AT2G25330, AT2G26490, AT2G26920, AT2G27410, AT2G28085, AT2G28270, AT2G28570, AT2G28660, AT2G28680, AT2G28710, AT2G29040, AT2G29263,
AT2G29300, AT2G29360, AT2G30230, AT2G30310, AT2G30430, AT2G30830, AT2G31010, AT2G31410, AT2G31700, AT2G31990, AT2G32220, AT2G32710, AT2G33090, AT2G33300, AT2G33350, AT2G33847, AT2G34170, AT2G34540, AT2G34990, AT2G35450, AT2G35460, AT2G35900, AT2G36770, AT2G37030, AT2G37650,
AT2G38350, AT2G38390, AT2G38570, AT2G38580, AT2G38646, AT2G38690, AT2G38695, AT2G38820, AT2G38920, AT2G39410, AT2G39490, AT2G39500, AT2G39920, AT2G40450, AT2G41390, AT2G41415, AT2G41790, AT2G41810, AT2G42290, AT2G42300, AT2G43470, AT2G43700, AT2G43860, AT2G43870, AT2G43880,
AT2G43960, AT2G44300, AT2G44304, AT2G44360, AT2G44370, AT2G44760, AT2G44798, AT2G47200, AT2G47210, AT2G47880, AT3G01085, AT3G01313, AT3G01316, AT3G02060, AT3G02650, AT3G02910, AT3G03130, AT3G03140, AT3G03290, AT3G04010, AT3G04020, AT3G04200, AT3G04545, AT3G04550, AT3G04980,
AT3G05150, AT3G05270, AT3G05350, AT3G05746, AT3G05905, AT3G06460, AT3G06520, AT3G07010, AT3G08520, AT3G08670, AT3G09340, AT3G09505, AT3G09870, AT3G09960, AT3G11350, AT3G11415, AT3G11450, AT3G11460, AT3G11560, AT3G11740, AT3G11770, AT3G11830, AT3G12420, AT3G12470, AT3G12835,
AT3G12840, AT3G12950, AT3G13010, AT3G13223, AT3G13224, AT3G13230, AT3G13433, AT3G13590, AT3G15040, AT3G15604, AT3G15960, AT3G16510, AT3G16590, AT3G17152, AT3G17225, AT3G17530, AT3G18120, AT3G18190, AT3G18360, AT3G18362, AT3G18500, AT3G18670, AT3G18680, AT3G18880, AT3G19030,
AT3G19230, AT3G19240, AT3G19615, AT3G19680, AT3G19790, AT3G20200, AT3G20220, AT3G20340, AT3G20460, AT3G20680, AT3G21460, AT3G21570, AT3G21650, AT3G21781, AT3G21940, AT3G22030, AT3G22072, AT3G22440, AT3G22550, AT3G22690, AT3G22723, AT3G22750, AT3G22968, AT3G22970, AT3G23460,
AT3G23633, AT3G24250, AT3G24517, AT3G24690, AT3G24860, AT3G25550, AT3G25590, AT3G25870, AT3G26480, AT3G26580, AT3G27270, AT3G27770, AT3G27900, AT3G28223, AT3G28230, AT3G28500, AT3G28510, AT3G28570, AT3G29050, AT3G29560, AT3G29635, AT3G29760, AT3G30705, AT3G42570, AT3G43750,
AT3G43940, AT3G43950, AT3G44006, AT3G44170, AT3G44570, AT3G44760, AT3G45390, AT3G45460, AT3G45490, AT3G45580, AT3G45760, AT3G46300, AT3G46310, AT3G46720, AT3G46800, AT3G46890, AT3G47180, AT3G47830, AT3G48020, AT3G48210, AT3G48275, AT3G48298, AT3G48450, AT3G49210, AT3G49550,
AT3G49970, AT3G50280, AT3G50290, AT3G50835, AT3G50895, AT3G50990, AT3G51320, AT3G51325, AT3G52440, AT3G52830, AT3G53040, AT3G53320, AT3G53950, AT3G54040, AT3G54470, AT3G54802, AT3G55190, AT3G55700, AT3G56050, AT3G56210, AT3G56510, AT3G57460, AT3G57540, AT3G57780, AT3G57790,
AT3G57800, AT3G57850, AT3G57950, AT3G57980, AT3G58130, AT3G58210, AT3G58250, AT3G59210, AT3G59630, AT3G59840, AT3G60110, AT3G60238, AT3G60690, AT3G61610, AT3G62820, AT3G62840, AT3G62890, AT3G63290, AT3G63360, AT4G00030, AT4G00560, AT4G00590, AT4G00600, AT4G00780, AT4G01335,
AT4G01930, AT4G02820, AT4G02870, AT4G03285, AT4G03290, AT4G04090, AT4G04980, AT4G05150, AT4G05240, AT4G05494, AT4G09100, AT4G09120, AT4G09130, AT4G09160, AT4G09300, AT4G09940, AT4G09970, AT4G10130, AT4G10140, AT4G10490, AT4G10596, AT4G10750, AT4G12065, AT4G12370, AT4G14225,
AT4G14615, AT4G15040, AT4G15061, AT4G15660, AT4G15670, AT4G15740, AT4G16230, AT4G16410, AT4G16720, AT4G17020, AT4G17080, AT4G18450, AT4G19220, AT4G19430, AT4G20190, AT4G21250, AT4G21970, AT4G22160, AT4G22485, AT4G22505, AT4G22592, AT4G22630, AT4G22754, AT4G22830, AT4G23330,
AT4G23432, AT4G23493, AT4G23510, AT4G23620, AT4G24204, AT4G24810, AT4G25400, AT4G25920, AT4G26340, AT4G26582, AT4G26820, AT4G27510, AT4G27560, AT4G27700, AT4G27900, AT4G28150, AT4G28160, AT4G28330, AT4G28400, AT4G28430, AT4G28790, AT4G29240, AT4G29310, AT4G29580, AT4G30010,
AT4G30030, AT4G30050, AT4G30250, AT4G30570, AT4G30630, AT4G30650, AT4G30820, AT4G31070, AT4G31360, AT4G31460, AT4G31620, AT4G31740, AT4G32630, AT4G33150, AT4G33610, AT4G34220, AT4G34330, AT4G34930, AT4G34950, AT4G35030, AT4G35510, AT4G35670, AT4G35987, AT4G36090, AT4G36610,
AT4G36790, AT4G37409, AT4G37510, AT4G38280, AT4G38552, AT4G38560, AT4G38860, AT4G39300, AT4G39530, AT4G39795, AT5G01030, AT5G01050, AT5G01320, AT5G01590, AT5G01720, AT5G01732, AT5G01890, AT5G02850, AT5G03310, AT5G03350, AT5G03360, AT5G04160, AT5G04390, AT5G04500, AT5G05370,
AT5G05880, AT5G05900, AT5G05910, AT5G06050, AT5G06450, AT5G07040, AT5G07135, AT5G07490, AT5G08270, AT5G08565, AT5G09270, AT5G09560, AT5G09700, AT5G09770, AT5G09940, AT5G10020, AT5G10210, AT5G10340, AT5G10620, AT5G10660, AT5G10690, AT5G10830, AT5G10980, AT5G11990, AT5G12010,
AT5G14990, AT5G16230, AT5G16810, AT5G17190, AT5G17980, AT5G18090, AT5G18600, AT5G18661, AT5G18970, AT5G19050, AT5G19750, AT5G19875, AT5G20190, AT5G20885, AT5G21960, AT5G22190, AT5G22670, AT5G23700, AT5G23989, AT5G24080, AT5G24390, AT5G24490, AT5G24593, AT5G24940, AT5G25430,
AT5G25550, AT5G25770, AT5G27170, AT5G27730, AT5G28190, AT5G33370, AT5G37050, AT5G37140, AT5G37320, AT5G37485, AT5G37490, AT5G37540, AT5G37870, AT5G37920, AT5G38010, AT5G38250, AT5G38290, AT5G38386, AT5G38490, AT5G39230, AT5G39940, AT5G40880, AT5G41280, AT5G41605, AT5G41620,
AT5G42010, AT5G42700, AT5G42850, AT5G44585, AT5G44600, AT5G44960, AT5G45180, AT5G45573, AT5G46105, AT5G46490, AT5G46877, AT5G46915, AT5G46920, AT5G47550, AT5G47590, AT5G48690, AT5G48710, AT5G49120, AT5G49130, AT5G49320, AT5G49470, AT5G49760, AT5G51110, AT5G51410, AT5G51890,
AT5G52270, AT5G53260, AT5G53410, AT5G53635, AT5G54890, AT5G54940, AT5G55055, AT5G55060, AT5G55135, AT5G55180, AT5G55690, AT5G55770, AT5G55855, AT5G56480, AT5G56990, AT5G58980, AT5G58990, AT5G59330, AT5G60060, AT5G60080, AT5G60400, AT5G60520, AT5G61390, AT5G61400, AT5G61470,
AT5G61560, AT5G61890, AT5G62200, AT5G62970, AT5G63180, AT5G63270, AT5G63280, AT5G63410, AT5G63830, AT5G64030, AT5G64220, AT5G64460, AT5G64910, AT5G65030, AT5G65130, AT5G65660, AT5G66820, AT5G67050, AT5G67220, AT5G67350, AT5G67410, AT5G67488, AT5G67540, AT5G67640, AT7SL-1,
ATAN11, ATB' BETA, ATCOAE, ATERDJ3B, ATFP8, ATH1, ATL63, ATLP-1, ATOEP16-4, ATPXG2, ATUBC2-1, AUF1, BAG2, BAP2, BCS1, BGAL17, BGLU11, BGLU14, BGLU24, BGLU46, BHLH101, BIGYIN, BLH11, BOR5, BPS3,
BRCC36A, BRH1, BT4, BZIP49, C/VIF1, CARB, CaS, CAX6, CB5-C, CBSX3, CCL, CDKC;1, CERK1, CLE1, CLE10, CLE26, CLE27, CLE40, CLE9, CNGC15, CNGC16, COPT2, CPK16, CPL1, cPT5,
cPT9, CRF6, CRK13, CRK34, CRK36, CRK38, CRR4, CRY2, CYCD1;1, CYP709B3, CYP71B29, CYP71B34, CYP71B38, CYP76C2, CYP82G1, CYP86C2, CYP94C1, CYSD2, DAD1, DAW1, DAZ2, DBR1, DLAH, DOX1, DR4,
DREB19, DRP4A, EBS3, ECA4, EIR1, EMB1270, EMB2217, EMB2423, emb2731, EMB2743, EMB3143, ENDO5, ENOC, ENODL22, ERD1, ERF2, ERF4, ERL1, ESP, EXL6, EXPA12, EXPA6, FAR5, FBD1, FBH3,
FBH4, FBP, FHY1, FLS5, FOLT1, FRO8, FSD1, ftsh10, ftsh7, FY, GAD5, GER2, GGPS2, GH9A3, GH9B16, GH9B7, GIP1, GLP4, GLTP2, GLX2-4, GOS12, GPAT2, GPX8, GR, GRF11,
GRP16, GSTF12, GSTF2, GSTF7, GSTT2, GSTU16, GulLO4, GUS2, GXM3, HA11, HA4, HA8, HAB1, HAT2, HB-8, HB40, HCD1, HCEF1, HDG7, hemf2, HHP4, HIR2, HIT1, HO4, HPL1,
HSBP, HSFA1E, HSFB4, HTA8, HYD1, IAA2, IAA29, ICK1, IDH-IV, IDL3, ILL5, ILR1, IPP2, IPT7, IRX1, IRX12, IRX14-L, ISA1, J2, JMJ18, KLCR1, KLCR3, KPL, LACS8, LARP6c,
LBD15, LCR22, LEA, LFY, LIN2, LON4, LSH8, LSMT-L, LUL2, MAC3A, MAC3B, MAF4, MAP1B, MAP65-8, MAP65-9, MAPKKK5, MCC1, MES19, MES6, MGD1, MIF3, MIM, MIOX2, MIR156d, MIR157d,
MIR169c, MIR172d, MIR391, MIR397a, MIR397b, MIR398b, MIR399c, MIR408, MIR822, MIR857, MKK10, MOT1, MPK1, MPK20, MSH3, MYB120, MYB26, MYB53, MYB80, NAC010, NAC061, NAC073, NAC083, NADP-ME1, NAP1;4,
NAT7, NCED3, NDP1, NDT1, NF-YC11, NFD6, NHL25, NHX6, NOP10, NRAMP6, NRPD1A, NUDT22, NUDT8, OBP4, OCT1, OFP17, OTP86, P4H13, PAB6, PAP1, PAS2, PBRP, PCB2, PCK2, PDE247,
PDE312, PDLP7, PDLP8, PERK11, PEX11B, PGSIP1, PHYB, PI, PI4K GAMMA 4, PIF7, PIMT1, PIRL6, PKS2, PLL5, PLP3b, PLT2, PMAT1, PR5K, PRA1.B3, PSB28, PSBO2, PSD2, PSP, PTAC12, PTR5,
PUM22, PUP6, PUP8, PWD, PYL3, PYL7, PYRB, RAB18, RAB28, RABG3E, RALFL19, RALFL2, RALFL20, RAPTOR1, RAPTOR2, RAV2, RBL4, RD26, REM22, RH39, RHL41, RIC5, RLF, RLK, RLM1,
RLP20, RLP23, RLP30, RLP36, RLP55, RLP57, RLP7, ROPGEF1, ROPGEF10, ROPGEF14, RP1, RPD1, RPF2, RPK1, RPL9, RPS10, RR2, RR20, RRP41, RSW3, RTFL11, RWA1, SAL2, SAMC1, SAUR20,
SAUR36, SCE1, SCPL7, SDG16, SDH3-1, SDP1-LIKE, SDR2, SEC15A, SEC61 BETA, SEN1, SHA, SHH1, SHN1, SHV3, SIB1, SIC, SIEL, SK13, SK21, SLAH3, SLK2, SLY1, SmD3, SMP1, SNAP30,
SNL1, SNZ, SOT18, SPL11, SPPL4, SPPL5, SQS1, SS3, STL2P, STN7, STOMAGEN, STP6, SVL4, SYP72, SYTD, TADA, TAF14, TBL14, TCP9, TEL1, TEM1, TET14, TGG2, TH9, THA1,
THFS, TIM23-3, TIP, TOP1BETA, TPD1, TPPG, TPR14, TPS02, TPS11, TRFL4, TRM3, TRM6, TTL3, TY1, U6-29, UBA 2, UBC18, UBP14, UBQ12, UCP3, UGT73B3, UGT74F2, UGT76C1, UMAMIT47, UNE14,
UPS1, VAG2, VIN3, WAK5, WIH3, WNK10, WOX10, WRKY12, WRKY22, WRKY24, WRKY31, WRKY67, WRKY72, XLG1, XTH14, YKT61, YLS2, YSL2, YUC11, ZAT7, ZFHD1, ZIP10, ZIP2, ZW2
